aldose 1-epimerase activity
Caenorhabditis elegans, Gene Ontology annotations

Catalysis of the reaction: alpha-D-glucose = beta-D-glucose. Also acts on L-arabinose, D-xylose, D-galactose, maltose and lactose.

Identifier: GO:0004034
Parent terms: is a racemase and epimerase activity, acting on carbohydrates and derivatives
Aspect: molecular function
Evidence codes: IBA biological aspect of ancestor; IEA electronic annotation

Genes annotated directly (2):
- C01B4.6 (Aldose 1-epimerase): enables, IEA; IBA
- Y19D10A.16 (Aldose 1-epimerase): enables, IEA; IBA
